# prothoracic leg tarsal taste bristle 5b

Organism: Drosophila melanogaster
Source: FlyBase phenotype annotations (phenotypic class, or the anatomical structure affected)

Taste bristle of tarsal segment 5 of the prothoracic leg. It is located most distally on the dorsal tarsal segment 5. One is found on the medial side of the leg and one on the lateral side. It can respond to a range of sugars and some bitter compounds.

Genes whose perturbation gives this phenotype (1):
- Ir56b (Ionotropic receptor 56b): Ir56b<1.CRISPR> PMID:35294865

Identifier: FBbt:00048184
Parent terms: is a prothoracic leg tarsal taste bristle; part of tarsal segment 5
